Gene set: regulation of T cell mediated immunity
Species: Homo sapiens
Database: Harmonizome dataset GO Biological Process Annotations 2023
Description: Any process that modulates the frequency, rate, or extent of T cell mediated immunity. (Gene Ontology, GO_0002709)
Link: http://amigo.geneontology.org/amigo/term/GO_0002709
Set type: biological process
Association: gene-biological process associations from curated gene annotations
Measurement: association by literature curation

Genes (12):
- WAS (WASP actin nucleation promoting factor)
- FUT7 (fucosyltransferase 7)
- RIPK3 (receptor interacting serine/threonine kinase 3)
- CCR2 (C-C motif chemokine receptor 2)
- CD80 (CD80 molecule)
- CLC (Charcot-Leyden crystal galectin)
- TNFRSF1B (TNF receptor superfamily member 1B)
- IL1B (interleukin 1 beta)
- ZBTB1 (zinc finger and BTB domain containing 1)
- HMGB1 (high mobility group box 1)
- TRPM4 (transient receptor potential cation channel subfamily M member 4)
- AGER (advanced glycosylation end-product specific receptor)
